microRNA set: epithelial to mesenchymal transition (GO:0001837)
Species: Homo sapiens
Database: miEAA, GO Annotations mature

microRNAs (1):
hsa-miR-326
